Human parechovirus 6 capsid protein VP0
Homo sapiens, Enrichr library Virus-Host PPI P-HIPSTer 2020

Set type: human proteins that interact, or are predicted to interact, with a virus or viral protein
Resource: http://phipster.org/

Genes (28):
GRB2 UBC CD8A YWHAZ RAD23B LILRB1 YWHAE YWHAB STAT1 YWHAH YWHAG HLA-DMA SRC NEDD8 FN1 SRF YWHAQ ATM ESR1 STAT3 APP NPM1 SFN VCAM1 B2M
ITGA4 ISG15 UBD
